Organism: Homo sapiens
Source: Enrichr library PFOCR Pathways 2023
Set type: genes read from a pathway figure of a published paper
Resource: https://pfocr.wikipathways.org/

Genes (9):
- ABCA1 (ATP binding cassette subfamily A member 1)
- ABCG1 (ATP binding cassette subfamily G member 1)
- APOE (apolipoprotein E)
- CD36 (CD36 molecule (CD36 blood group))
- IL18 (interleukin 18)
- IL6 (interleukin 6)
- IRF3 (interferon regulatory factor 3)
- NLRP3 (NLR family pyrin domain containing 3)
- TLR4 (toll like receptor 4)

Gene set: PMC6026538 F2
Study: PMC6026538
